syndromepcos
Homo sapiens, Harmonizome dataset GeneRIF Biological Term Annotations

Set type: biological term
Association: gene-biological term associations from literature-supported statements describing functions of genes
Measurement: association by literature curation

Genes (7):
- GHRL (ghrelin and obestatin prepropeptide)
- PAEP (progestagen associated endometrial protein)
- GATA6 (GATA binding protein 6)
- INS (insulin)
- SERPINE1 (serpin family E member 1)
- IL1RN (interleukin 1 receptor antagonist)
- SHBG (sex hormone binding globulin)
